Organism: Homo sapiens
Source: Probes & Drugs

Targets (7):
- ALDH1A1 (aldehyde dehydrogenase 1 family member A1): biochemical pActivity 4.5
- KDM4E (lysine demethylase 4E): biochemical pActivity 4.5
- KMT2A (lysine methyltransferase 2A): biochemical pActivity 4.95
- MAPT (microtubule associated protein tau): biochemical pActivity 4.85
- MEN1 (menin 1): biochemical pActivity 4.95
- RORC (RAR related orphan receptor C): biochemical pActivity 5.6
- SKA: biochemical pActivity 6.32

Compound: PD226396
